BRF2 (BRF2 general transcription factor IIIB subunit)
Homo sapiens, ChEA3 tissue library, colon

Content: genes co-expressed with the factor in samples of this tissue

Co-expressed genes (300):
FKBPL, NR2C2AP, CCDC51, DRG1, TIMM22, RPUSD2, BYSL, GTF2H4, EXOSC1, ZNF579, FAM241B, LRRC42, WDR46, P2RY11, NPM3, DDX47, POC1A, BLMH, PHF13, ZNF581, ZC3HC1, SLX9, GRPEL1, FIBP, RP4-756H11.5,
SIVA1, ALKBH2, MRTO4, TIMM44, OSCP1, EXOSC9, GINS2, MRPS18B, ADISSP, TOMM22, PPIAP3, CTU2, THOP1, R3HCC1, NME1, BIRC5, XRCC6, RPA2, ALKBH4, TMEM203, LYAR, ABCF2, VPS72, MRM3, TMEM147,
SRRM3, ZNF48, ABT1, MRM2, RP9, PUF60, POLR1C, SPINDOC, MRPS7, PRMT5, TWNK, GNL1, MIS18A, ERI3, CSNK2B, NFKBIL1, PES1, RNASEH2A, SURF2, COPRS, IMP4, TXNL4A, EIF3I, POLR3H, RPS7P1,
SPOUT1, POLR3C, POLR2C, CDCA4, APTX, IMPDH2, MEA1, MRPS24, NUDT1, EXTL2, AAR2, PINX1, CLP1, BTF3L4P2, RNF8, NOB1, RP11-598P20.3, POMGNT2, TSSK5P, CDT1, PSMC5, PWP2, LRP3, MUL1, GADD45GIP1,
PBK, ZMYND19, C1orf216, NAB2, ALYREF, NEIL2, NSUN5, MON1A, ESS2, AAAS, PSMC1, ELAC2, ILF2, CCT3, MAD2L2, SLC5A6, UBR7, RPUSD4, NT5C3B, SMYD5, RBM22, DDX28, CDK5, SFXN4, ECE2,
PPIL1, DDX54, CBX2, AURKB, NXT1, NUP85, TMEM201, MRPL38, HAUS1, SNRPD3, CBX8, EXOSC7, NUP93, PRDX2, DNAJC9, HDHD5, RRP1, AP2M1, TKT, RRP9, NOC4L, MRPL58, RPSA, UQCC4, UNC45A,
KLHL26, GEMIN4, CDH24, ADSL, KARS1, GPS1, GRIN3B, TEDC2, DHX30, FDXR, PRPF4, YDJC, FEN1, SUMO2, DNLZ, NCAPH2, FBXO5, MRPL27, TRAP1, TIMM29, CBX6, NOC2L, PSMC3, SOX12, HARS1,
POLR1B, EPOP, FOXRED1, AC008065.1, HPS6, DVL2, RP11-114H23.3, AHSA1, WDR5, GCAT, FDX2, CLPB, FASTKD4, CAMK2N2, WDR53, YBX1P2, LYG1, AEN, MALSU1, SLC39A6, FANCG, SAE1, VCF1, SETD6, CCNE1,
MCM3, SLC39A3, NUDT17, AADAT, DBIL5P, NUTF2, TRAPPC2L, COPS4, CCT4, CTPS1, TTC4, POP7, FTSJ1, PDCD7, FTSJ3, TARBP2, NAT14, PAFAH1B3, TRMT112, CDK2, CCT2, USP5, PSMB4, PARP1, EIF3G,
EEF2KMT, GPC1, BOP1, C11orf68, CCT8, LYPD6, ZNF668, BUB3, YJU2, AP2S1, PWP1, SNRPC, ACTR5, TOE1, RP11-446E9.1, NDUFAF8, PCGF6, WNT10B, DHX37, NOP16, RPL22L1, HASPIN, ZNF74, MTERF3, NUP188,
COPS3, ACOT7, PMPCA, DGCR6L, ACD, ITGB1BP1, CLPP, CA11, ZNF428, MRPS23, ING3, QRICH2, NOP2, SNRPB, METAP2, CDCA5, LRR1, GTPBP3, ASNSD1, ZCCHC3, RPA1, SHMT2, RNF187, RP11-646D13.1, THG1L,
KIF2C, SYNGR3, PACC1, HRAS, TEX22, H2AZ1, RRS1, NOL6, POLR2F, FAM234B, RAC3, UHRF1, PTPMT1, RFC2, HROB, MTFP1, PTDSS2, ZIC2, ERH, ORC5, RANP6, XTBD1, RUVBL2, ZNHIT2, EID2
